# mannosyl-glycoprotein endo-beta-N-acetylglucosaminidase activity

Organism: Sus scrofa
Source: Gene Ontology annotations
Aspect: molecular function
Evidence codes: IBA biological aspect of ancestor; IEA electronic annotation

Catalysis of the endohydrolysis of the N,N'-diacetylchitobiosyl unit in high-mannose glycopeptides and glycoproteins containing the -[Man(GlcNAc)2]Asn-structure. One N-acetyl-D-glucosamine residue remains attached to the protein; the rest of the oligosaccharide is released intact.

Genes annotated directly (1):
- ENGASE (endo-beta-N-acetylglucosaminidase): enables, IEA; IBA

Identifier: GO:0033925
Parent terms: is a hydrolase activity, hydrolyzing O-glycosyl compounds
